# Early gastric cancer

Organism: Homo sapiens
Source: Enrichr library DisGeNET
Set type: genes associated with a disease
Resource: https://www.disgenet.org

Genes (45):
ACE, APC, BCL2, CD44, CLDN18, CLDN3, CLDN7, CLOCK, CXCL8, EGFR, ERBB2, GACAT2, GZMM, IGFBP7, IL1RN, IL6, KLRC4-KLRK1, KLRK1, MIR106B, MIR21, MIR29C, MIR34B, MIR499A, MMP2, MMP9,
MYC, PCNA, PER1, PER2, PLCG1, PPIA, PTEN, PTGS2, RET, RHOA, RHOD, ROCK1, SHH, SLC19A3, SOX17, TGFB1, TNF, TP53, UNC5C, VEGFC
